L-serine import across plasma membrane
Sus scrofa, Gene Ontology annotations

The directed movement of L-serine into a cell.

Identifier: GO:1903812
Synonyms: L-serine import into cell
Parent terms: is a L-serine transport; is a serine import across plasma membrane; is a L-alpha-amino acid transmembrane transport
Aspect: biological process
Evidence codes: IEA electronic annotation

Genes annotated directly (1):
- SLC1A4 (solute carrier family 1 member 4): involved in, IEA
